GO term: 4-galactosyl-N-acetylglucosaminide 3-alpha-L-fucosyltransferase activity
Species: Rattus norvegicus
Database: Gene Ontology annotations
Description: Catalysis of the reaction: GDP-beta-L-fucose + beta-D-galactosyl-(1,4)-N-acetyl-D-glucosaminyl-R = GDP + 1,4-beta-D-galactosyl-(1,4)-[alpha-L-fucosyl-(1,3)]-N-acetyl-D-glucosaminyl-R.
Identifier: GO:0017083
Synonyms: galactoside 3-L-fucosyltransferase activity
Parent terms: is a alpha-(1->3)-fucosyltransferase activity
Aspect: molecular function
Evidence codes: EXP inferred from experiment; IBA biological aspect of ancestor; IEA electronic annotation; ISO sequence orthology; ISS sequence or structural similarity

Genes annotated directly (3):
- Fut4 (fucosyltransferase 4): enables, IEA; ISS; IBA; ISO
- Fut9 (fucosyltransferase 9): enables, EXP PMID:11020213; EXP PMID:11675393; IEA; ISS; 2 more
- Fut7 (fucosyltransferase 7): enables, ISS; IBA; ISO
